# central nervous system organ benign neoplasm

Organism: Homo sapiens
Source: Harmonizome dataset DISEASES Text-mining Gene-Disease Association Evidence Scores
Set type: disease
Association: gene-disease associations from automated text-mining of biomedical literature
Measurement: association by text-mining

Genes (167):
ARHGAP28, SYP, OLIG2, FAM131B, KIAA1549, MYT1, EGFL6, FAM107A, LMO3, FAT3, NF2, RBFOX3, MLPH, MVP, IDH1, CKS2, QKI, HSD17B1P1, MEN1, MIB1, NT5C2, C1QBP, UBE2C, SERPINF1, AOX1,
FBLN1, PDGFD, AGO2, CSTA, TP53, ABCC3, PCNA, CDKN2C, CXCR6, ENAM, GFAP, SYNPO, CXCL16, BCL2L11, MN1, ABCG2, PGM1, ZBTB16, GPX3, MMP11, ENO2, FECH, PTEN, PER3, GRIN2A,
CX3CL1, CHEK2, HGF, CDKN2B, SMUG1, CD34, PGR, ABCC1, CTSL, MMP2, CX3CR1, FAR2, CDKN2A, MYB, DCX, SP7, CTNNB1, WRN, PPP1R12A, KRT8, PROP1, NF1, KRT14, KRT7, POMC,
POU1F1, MMP20, NR4A3, HESX1, EPCAM, RUNX2, THEM4, BMP2, KITLG, AVP, PLAUR, IGF1, PTTG1, PRL, TRH, TIMP4, MCM6, AMELY, FXYD5, AMELX, LEF1, CST7, SCRT1, INS, MIR145,
LEP, GHRL, ADAMDEC1, IGFBP3, LGALS3, GNRH1, GHRH, GSK3B, SUDS3, MKI67, HCRT, PYY, SHH, IGFBP1, GH1, NDUFS3, MIER1, RBP2, MCAM, GHRHR, FABP5, GC, SATB2, IVL, CTSK,
CYS1, AHSG, GHR, SST, CRABP2, INTS11, MIR21, CA9, OR10A4, KRT19, ITGB3, MID2, AIP, AGRP, MMP7, TERT, DECR1, TIMP3, VEGFA, LEPR, FASN, TAP1, SULT1A1, MTAP, MMP9,
CCNB1, TGFB2, MOG, TIMP2, LOX, CTSS, B4GALT5, NES, TNC, AKT1, KRT5, PROM1, PRDM2, RAC3, MC4R, MMP3, RAC1
